arylesterase activity
Homo sapiens, Gene Ontology annotations

Catalysis of the reaction: a phenyl acetate + H2O = a phenol + acetate.

Identifier: GO:0004064
Parent terms: is a carboxylic ester hydrolase activity
Aspect: molecular function
Evidence codes: IBA biological aspect of ancestor; IDA direct assay; IEA electronic annotation; IMP mutant phenotype; NAS non-traceable author statement; TAS traceable author statement

Genes annotated directly (6):
- APMAP (adipocyte plasma membrane associated protein): enables, IDA PMID:18513186; IBA
- CA1 (carbonic anhydrase 1): enables, IMP PMID:7758465
- PON3 (paraoxonase 3): enables, IDA PMID:15772423; NAS PMID:8661009; IEA; IBA
- PON2 (paraoxonase 2): enables, TAS PMID:8661009; IEA; IBA
- PON1 (paraoxonase 1): enables, IDA PMID:15098021; NAS PMID:1673382; IDA PMID:7638166; IEA; 1 more
- CA2 (carbonic anhydrase 2): enables, IMP PMID:3126084
